Gene set: ATF2
Species: Homo sapiens
Database: Harmonizome dataset MotifMap Predicted Transcription Factor Targets
Description: activating transcription factor 2. This gene encodes a transcription factor that is a member of the leucine zipper family of DNA binding proteins. The encoded protein has been identified as a moonlighting protein based on its ability to perform mechanistically distinct functions This protein binds to the cAMP-responsive element (CRE), an octameric palindrome. It forms a homodimer or a heterodimer with c-Jun and stimulates CRE-dependent transcription. This protein is also a histone acetyltransferase (HAT) that specifically acetylates histones H2B and H4 in vitro; thus it may represent a class of sequence-specific factors that activate transcription by direct effects on chromatin components. The encoded protein may also be involved in cell's DNA damage response independent of its role in transcriptional regulation. Several alternatively spliced transcript variants have been found for this gene [provided by RefSeq, Jan 2014] (NCBI Entrez Gene Database, 1386)
Set type: transcription factor
Association: target gene-transcription factor associations predicted using known transcription factor binding site motifs
Measurement: association by computational motif search

Genes (31):
DBN1, MAP1LC3A, CTNNA1, DNTTIP1, MIR124-3, MYCBPAP, SPAG4, YWHAH, NF1, PFAS, TAF4B, BTAF1, CEP15, RNF7, CD2AP, STXBP3, ID1, GPR3, OXSR1, SLC25A25, MIR4530, NEDD1, CDC5L, LRRC8A, CLCN3,
RFC3, PPP2R2A, TMEM187, NOTCH4, MIR124-2, TSPAN7
